Relations of Homo sapiens SLC16A1 in curated interaction databases, through Pathway Commons

SLC16A1 interacts with AAR2 (BioGRID) [PMID 28515276]; ACE2 (BioGRID) [PMID 36057605, 36584595]; AFG3L2 (BioGRID) [PMID 24981860]; AGTR1 (IntAct/BioGRID) [PMID 28298427]; AKAP1 (BioGRID) [PMID 34079125]; AP1S1 (IntAct/BioGRID) [PMID 17353931]; APP (IntAct) [PMID 30664241]; ARF6 (BioGRID) [PMID 34079125]; ARHGAP24 (BioGRID) [PMID 36168627]; ARL6IP4 (IntAct) [PMID 32814053]; ARRDC3 (BioGRID) [PMID 29416926]; ASXL1 (BioGRID) [PMID 32683582]; ATP2A2 (BioGRID) [PMID 24981860]; ATXN3 (BioGRID) [PMID 29111377]; BIRC3 (BioGRID) [PMID 30948266]; BRD7 (BioGRID) [PMID 30940648]; BRD9 (BioGRID) [PMID 31753913]; BSG (BioGRID/HPRD) [PMID 10921872, 14607782, 23097496, 27294876, 35271311]; C15orf48 (BioGRID) [PMID 27499296]; CANX (BioGRID) [PMID 35271311]; CCNF (BioGRID) [PMID 36114006]; CD44 (BioGRID) [PMID 19176383]; CD81 (IntAct) [PMID 32900848]; CD99 (BioGRID) [PMID 35271311]; CDC34 (BioGRID) [PMID 29564676].
SLC16A1 interacts with CDC42 (BioGRID) [PMID 31871319]; CDK7 (BioGRID) [PMID 36042349]; CEP43 (IntAct/BioGRID) [PMID 30021884]; CFTR (IntAct/BioGRID) [PMID 26618866, 36012204]; CHCHD10 (BioGRID) [PMID 27499296]; CIC (BioGRID) [PMID 29844126]; CISD3 (BioGRID) [PMID 27499296]; CIT (BioGRID) [PMID 31586073]; CLN6 (IntAct) [PMID 30177828]; CLPP (BioGRID) [PMID 32628020]; COIL (BioGRID) [PMID 34079125]; COQ8A (IntAct/BioGRID) [PMID 32707033]; COQ9 (BioGRID) [PMID 27499296]; CRBN (BioGRID) [PMID 27294876]; CUL2 (IntAct/BioGRID) [PMID 21145461]; CUL3 (IntAct/BioGRID) [PMID 21145461]; CYSTM1 (BioGRID) [PMID 22939629]; DDA1 (BioGRID) [PMID 37689310]; DDRGK1 (BioGRID) [PMID 32807901]; DEGS1 (IntAct/BioGRID) [PMID 17353931]; DNAJC15 (BioGRID) [PMID 33957083]; DNAJC2 (BioGRID) [PMID 35271311]; DNAJC30 (BioGRID) [PMID 33957083]; DNAJC5 (BioGRID) [PMID 33957083]; DPF1 (IntAct) [PMID 32814053].
SLC16A1 interacts with EGLN3 (BioGRID) [PMID 26972000]; EMB (BioGRID) [PMID 35271311]; FHIP1A (IntAct) [PMID 34882091]; G3BP1 (IntAct) [PMID 34901782]; GARNL3 (IntAct/BioGRID) [PMID 30021884]; GNA11 (BioGRID) [PMID 35271311]; GNA13 (BioGRID) [PMID 35271311]; GNAO1 (BioGRID) [PMID 35271311]; GNG5 (BioGRID) [PMID 35271311]; HDAC1 (BioGRID) [PMID 34709266]; HERC2 (BioGRID) [PMID 29511261]; HRAS (IntAct/BioGRID) [PMID 30194290, 30442766, 30639242]; HSD17B12 (BioGRID) [PMID 24981860]; HSPA1A (BioGRID) [PMID 32687490]; HSPA1B (BioGRID) [PMID 32687490]; HSPA5 (BioGRID) [PMID 36042349]; HSPA7 (BioGRID) [PMID 32687490]; ILK (IntAct/BioGRID) [PMID 25852190]; JMJD4 (IntAct/BioGRID) [PMID 24981860]; KCNK3 (IntAct) [PMID 36012204]; KDF1 (BioGRID) [PMID 32239614]; KDM1A (BioGRID) [PMID 34709266]; KRAS (IntAct/BioGRID) [PMID 30194290, 30442766, 30639242, 34079125]; LAMP1 (IntAct/BioGRID) [PMID 29568061]; LAMTOR1 (BioGRID) [PMID 34079125].
SLC16A1 interacts with LATS1 (BioGRID) [PMID 35941108]; LGALS9 (BioGRID) [PMID 31995728]; LGR4 (BioGRID) [PMID 24639526]; LMBR1L (BioGRID) [PMID 31073040]; LRRK2 (IntAct) [PMID 31046837]; LYN (BioGRID) [PMID 34079125]; MAP1B (BioGRID) [PMID 35777956]; MAP1LC3B (IntAct) [PMID 20562859]; MAPK6 (IntAct/BioGRID) [PMID 26972000]; MARCKS (BioGRID) [PMID 34079125]; METTL14 (BioGRID) [PMID 36597993]; MME (IntAct/BioGRID) [PMID 17342744]; MYC (BioGRID) [PMID 29467282, 36424410]; MYCN (BioGRID) [PMID 35013218]; NDUFA4 (BioGRID) [PMID 27499296]; NDUFAF8 (BioGRID) [PMID 27499296]; NDUFS3 (BioGRID) [PMID 27499296]; NGDN (IntAct/BioGRID) [PMID 30021884]; NPC1 (BioGRID) [PMID 33144569]; NR2C2 (BioGRID) [PMID 30463901]; NR3C1 (BioGRID) [PMID 28611094]; NRAS (IntAct/BioGRID) [PMID 30194290, 30442766, 35271311]; NTRK1 (BioGRID) [PMID 25921289]; OTUB1 (IntAct/BioGRID) [PMID 26752685]; PDHA1 (BioGRID) [PMID 34079125].
SLC16A1 interacts with PHB1 (BioGRID) [PMID 27025967]; PHF21A (BioGRID) [PMID 34709266]; PLEKHA4 (BioGRID) [PMID 31091453]; PLEKHG4 (IntAct/BioGRID) [PMID 32203420]; PMAIP1 (BioGRID) [PMID 32913203]; POMK (IntAct/BioGRID) [PMID 32707033]; PPP1R15A (IntAct) [PMID 29109149]; PRKCB (IntAct/BioGRID) [PMID 31980649]; PRKCZ (IntAct/BioGRID) [PMID 32707033]; PRKN (BioGRID) [PMID 32929329, 35256949, 35509820]; PTPMT1 (BioGRID) [PMID 27499296]; PYHIN1 (BioGRID) [PMID 28077445]; RAB11A (BioGRID) [PMID 35271311]; RAB2A (BioGRID) [PMID 34079125]; RAB35 (BioGRID) [PMID 34079125]; RAB5C (BioGRID) [PMID 34079125]; RAC1 (BioGRID) [PMID 31871319]; RAC2 (BioGRID) [PMID 31871319]; RALA (BioGRID) [PMID 35271311]; RCOR1 (BioGRID) [PMID 34709266]; RECQL4 (BioGRID) [PMID 29229926]; RHOA (IntAct/BioGRID) [PMID 31871319, 31980649]; RHOB (BioGRID) [PMID 31871319, 34079125]; RHOC (BioGRID) [PMID 31871319]; RHOD (BioGRID) [PMID 31871319].
SLC16A1 interacts with RHOF (BioGRID) [PMID 31871319]; RHOJ (BioGRID) [PMID 31871319]; RHOQ (BioGRID) [PMID 31871319]; RIPK4 (IntAct/BioGRID) [PMID 26972000]; RND2 (BioGRID) [PMID 31871319]; RNF31 (BioGRID) [PMID 27545878]; RNF4 (BioGRID) [PMID 29180619]; RPS6KA1 (BioGRID) [PMID 31678930]; RYBP (IntAct) [PMID 34316702]; SEC61A1 (BioGRID) [PMID 24981860]; SEC63 (BioGRID) [PMID 33957083]; SERINC3 (IntAct/BioGRID) [PMID 17353931]; SLC16A11 (IntAct) [PMID 28666119]; SLC7A5 (BioGRID) [PMID 24981860]; SNAI1 (BioGRID) [PMID 29331416]; SNX27 (BioGRID) [PMID 34315543]; SOAT1 (IntAct/BioGRID) [PMID 29128334]; SPRTN (BioGRID) [PMID 33567341]; SPTLC1 (BioGRID) [PMID 24981860]; SRPRB (BioGRID) [PMID 24981860]; STAU1 (BioGRID) [PMID 30948266]; STK32C (IntAct/BioGRID) [PMID 32707033]; STX4 (BioGRID) [PMID 35271311]; STX7 (BioGRID) [PMID 34079125]; STXBP3 (BioGRID) [PMID 35271311].
SLC16A1 interacts with SWAP70 (IntAct) [PMID 32814053]; TECR (BioGRID) [PMID 24981860]; TENT5A (IntAct/BioGRID) [PMID 26496610]; TGOLN2 (IntAct/BioGRID) [PMID 29568061]; THSD7A (IntAct/BioGRID) [PMID 30021884]; TMEM41B (BioGRID) [PMID 30352685]; TOMM22 (IntAct/BioGRID) [PMID 29568061]; TP53 (BioGRID) [PMID 32807901]; TRAF6 (IntAct) [PMID 17353931]; TRIM14 (BioGRID) [PMID 29053956]; TRIM25 (BioGRID) [PMID 29117863]; TRIM31 (BioGRID) [PMID 34650049]; TRIM67 (BioGRID) [PMID 36215168]; TSC22D1 (IntAct) [PMID 17353931]; TUBA1A (IntAct/BioGRID) [PMID 29568061]; UBE2M (BioGRID) [PMID 28581483]; UBE2O (BioGRID) [PMID 36273042]; UBR5 (BioGRID) [PMID 31365120]; UFL1 (BioGRID) [PMID 32807901]; UNK (BioGRID) [PMID 25737280]; USP11 (BioGRID) [PMID 36490346]; VAMP3 (BioGRID) [PMID 35271311]; VIRMA (BioGRID) [PMID 29507755]; WWOX (BioGRID) [PMID 30619736]; YWHAH (IntAct/BioGRID) [PMID 36931259].
SLC16A1 interacts with ZC3H18 (BioGRID) [PMID 29298432]; ZDHHC5 (IntAct) [PMID 31402609]; ZNF598 (BioGRID) [PMID 28685749]; ZRANB1 (BioGRID) [PMID 35944360].